GOBP_RESPONSE_TO_LAMINAR_FLUID_SHEAR_STRESS
Homo sapiens, MSigDB 2026.2.Hs, GO biological process

response to laminar fluid shear stress

Exact source: GO:0034616

Members (35):
- ABCA1 (ATP binding cassette subfamily A member 1)
- ADCY1 (adenylate cyclase 1)
- ADCY2 (adenylate cyclase 2)
- ADCY3 (adenylate cyclase 3)
- ADCY4 (adenylate cyclase 4)
- ADCY5 (adenylate cyclase 5)
- ADCY6 (adenylate cyclase 6)
- ADCY7 (adenylate cyclase 7)
- ADCY8 (adenylate cyclase 8)
- ADCY9 (adenylate cyclase 9)
- AKT1 (AKT serine/threonine kinase 1)
- ASS1 (argininosuccinate synthase 1)
- CAPN2 (calpain 2)
- GNAS (GNAS complex locus)
- KLF2 (KLF transcription factor 2)
- KLF4 (KLF transcription factor 4)
- MAP2K5 (mitogen-activated protein kinase kinase 5)
- MAPK7 (mitogen-activated protein kinase 7)
- MIR126 (microRNA 126)
- MTOR (mechanistic target of rapamycin kinase)
- NFE2L2 (NFE2 like bZIP transcription factor 2)
- PDPK1 (3-phosphoinositide dependent protein kinase 1)
- PKN2 (protein kinase N2)
- PRKACA (protein kinase cAMP-activated catalytic subunit alpha)
- PRKACB (protein kinase cAMP-activated catalytic subunit beta)
- PRKACG (protein kinase cAMP-activated catalytic subunit gamma)
- PRKAR1A (protein kinase cAMP-dependent type I regulatory subunit alpha)
- PRKAR1B (protein kinase cAMP-dependent type I regulatory subunit beta)
- PRKAR2A (protein kinase cAMP-dependent type II regulatory subunit alpha)
- PRKAR2B (protein kinase cAMP-dependent type II regulatory subunit beta)
- SMAD6 (SMAD family member 6)
- SMAD7 (SMAD family member 7)
- SREBF2 (sterol regulatory element binding transcription factor 2)
- TGFB1 (transforming growth factor beta 1)
- XBP1 (X-box binding protein 1)
